Organism: Homo sapiens
Source: DisGeNET, all sources
Class: Disease or Syndrome

Score 0.1 to 0.3 (19):
CFTR CLDN2 ADGRG2 ZMYND15 NR5A1 TAF4B XRCC2 SYCP3 TEX15 TEX14 TEX11 FANCM MORC4 SYCE1 TDRD9 MEIOB KLHL10 NANOS1 SOHLH1

Score below 0.1, mostly text-mined (55):
BRD2, PRM1, SLC9A3, MLH1, PRM2, AOC1, AMH, AR, AZF1, CCND1, CD68, CLDN4, FGF5, ICAM1, IGF2, INSL3, LRP6, MTHFR, CLDN11, SEMG1, SHBG, SI, SLC9A5, SRY, TGFB1I1,
TGM4, TIMP1, MGAM, CLDN10, CDY2A, GGPS1, ADAMTS1, RNF14, ADAMTS5, SLC9A8, DDX4, ACE2, TET1, ESX1, TEX101, USP26, SLC9A7, HSFY1, HSFY2, CDY2B, SLC9A9, SPEM1, SLC9A4, MIR122, MIR15B,
MIR188, MIR210, H3-5, MIR202, LINC01672

Disease: Obstructive azoospermia
UMLS: C4023106
